Organism: Rattus norvegicus
Source: Alliance of Genome Resources disease annotations
Evidence codes: IEA electronic annotation

Associated genes (1):
- B3gat3 (beta-1,3-glucuronyltransferase 3): implicated via orthology, IEA based on B3GAT3 (Hsa)

Disease: Larsen-like syndrome B3GAT3 type
A syndrome that is characterized by laxity, dislocations and contractures of the joints, short stature, foot deformities (e.g. clubfeet), broad tips of fingers and toes, short neck, dysmorphic facial features (hypertelorism, downslanting palpebral fissures, upturned nose with anteverted nares, high arched palate) and various cardiac malformations and has material basis in homozygous mutation in the B3GAT3 gene on chromosome 11q12.
Identifier: DOID:0080575
Synonyms: autosomal recessive Larsen syndrome; JDSCD; Larsen syndrome, recessive; Larsen syndrome, recessive type; multiple joint dislocations, short stature, and craniofacial dysmorphism with or without congenital heart defects; multiple joint dislocations, short stature, craniofacial dysmorphism, and congenital heart defects
Parent terms: is a autosomal recessive disease; is a congenital heart disease; is a Larsen-Like Syndromes; is a Growth Disorders; is a Craniofacial Abnormalities
